Organism: Nakaseomyces glabratus CBS 138
Source: Gene Ontology annotations
Aspect: molecular function
Evidence codes: IEA electronic annotation; ISO sequence orthology

Genes annotated directly (2):
- CAGL0G03663g: enables, IEA
- PEX15 (Pex15p): enables, ISO PMID:16978390

Further genes annotated to more specific terms (4):
- CAGL0K06325g
- CAGL0G07359g
- CAGL0I02750g
- CAGL0F05885g

GO term: protein-membrane adaptor activity
The binding activity of a molecule that brings together a protein or a protein complex with a membrane, either via membrane lipid binding or by interacting with a membrane protein, to establish or maintain the localization of the protein, protein complex or organelle.
Identifier: GO:0043495
Synonyms: protein membrane adaptor; protein membrane adaptor activity
Parent terms: is a protein-macromolecule adaptor activity
Child terms with annotated genes: cytoskeletal protein-membrane anchor activity (2); spindle pole body-nuclear membrane anchor activity (1); centromere-nuclear envelope anchor activity (1); chromatin-nuclear membrane anchor activity (1)
